# TTF1 (transcription termination factor 1)

Organism: Homo sapiens
Source: ChEA3 tissue library, osteoblast
Content: genes co-expressed with the factor in samples of this tissue

Co-expressed genes (300):
MIS18A, UCHL5, DBF4, CGAS, RP11-673C5.1, SNRPB2, RBM8A, ZNF738, THAP10, SRSF7, CHEK1, SERBP1, CHCHD4, DDIAS, EBNA1BP2, SNRPA1, LIN9, SKA3, TRA2B, SGO1, MAD2L2, CDC123, HMGB3, DUSP12, PRPS2,
NAP1L4, CENPU, PIMREG, HMGB1, TOMM40, DNAJC9, SPDL1, WDHD1, FABP5, PBK, MANF, CCDC77, NOP58, C5orf34, CBX3, SKA1, SLF1, ZNRD2, GMNN, BORA, NUF2, CACYBP, CCT6A, PRPF38A, NUDT15,
TIPIN, H2AZ1, COQ3, CEP55, TCOF1, HAUS8, SUMO2, POP7, TMA16, JPT1, UBE2N, DEPDC1, GNG5, POLR3K, CDK1, CYRIB, HAT1, CHLSN, RFC4, UBE2L3, SNRPD3, MZT1, PFDN1, GPN3, TCP1,
CCDC138, TRMT6, RAD54B, APOBEC3B, HMGB2, LRR1, NEK2, DSN1, PSMB2, FEN1, CCDC18, ANKRD54, KIF15, FUOM, MAD2L1, NOP16, BLM, MRM2, RPF1, CCDC124, ELOF1, PDCL3, LYAR, SHCBP1, CENPK,
TFDP1, EXOSC9, SGO2, NOL7, UBE2T, ZWILCH, POLQ, PSMA7, MRPL3, RANBP1, H3-3B, CIP2A, ZMYND19, GINS3, SEPHS1, TIMM10, PDXP, BANF1, FABP5P7, POLR2J, ALYREF, HELLS, SMS, RP11-564D11.3, KIF18A,
BUD13, DNAAF10, PSMD12, FBXO5, YBX1, NCAPG, C9orf40, CHRNA5, RPS28P7, PPCDC, FBXO43, MRPL35, ZWINT, TEX30, PSMC1, NPM1P9, NUCLEOLIN, C11orf98, ESCO2, CCDC137, STMN1, SNRPD1, CCDC59, HROB, RUMY2,
CHCHD6, ACP1, CYCS, CHCHD3, CCT8, ATRIP, SSR2, IDH3A, RAD51AP1, HAUS6, AATF, DYNLL1, PTGES3, SEC61B, RAN, CDCA5, CCNA2, SDHAF3, GPR19, CFAP20, NDC80, SMC4, HPF1, APOO, HNRNPM,
DEK, NSUN5, NUBP1, PAK1IP1, TIMM21, MCM8, TTK, ATAD2, PAICS, SLC35B1, CDC7, PSMD14, FAM111B, TEDC2, ZC3H15, CENPA, TROAP, MRTO4, HNRNPA1, FRG1, CENPN, EIF5A, RPL23A, PPIH, CSTF3,
HPRT1, ZNF367, STIL, BAZ1A, BCL2L12, NUTF2, PDSS1, HAUS2, FANCB, PRIM1, CSTF2, DLGAP5, LNP1, CIB1, SDF2L1, CAMK4, TSR1, DCPS, ICAM3, FAM216A, CBX1, BTG3, HDAC2, MT1F, RPL26L1,
CCDC12, HSPA14, ABHD11, NUP35, SPATA33, PSMD4, NGDN, SRSF1, LIPE, ARPC3, HMGN2, VTA1, MRPL20, MRPL39, PCMT1, SUV39H2, CENPS, ADK, USP1, RFC3, TUBA5P, ZNF492, ATAD5, PRADC1, NIFK,
RAD51, BCCIP, VDAC1, PFDN2, RIBC2, MCM10, PYM1, SLBP, CHAF1B, PSMD7, BUD31, GINS2, THOC7, TAF5, ADISSP, HNRNPA3, GRPEL1, SIGIRR, MELK, TPM3, TXNL4B, PSMD8, CDK2, NPM1, TDP1,
NANS, PLK4, CDCA3, SMN2, ERCC6L, DEPDC1B, SNRNP25, MTFR2, LRRC74BNL, MYCBP, SMNDC1, C1QBP, SNX5, KNSTRN, CDC25A, EIF2S1, EZH2, BUB1B, MRPL15, EXO1, ASF1A, GGCT, TYMS, GTF2F1, VRK1
